# MP_ABNORMAL_ADRENAL_CORTEX_MORPHOLOGY

Organism: Mus musculus
Source: MSigDB 2026.2.Mm, Mammalian Phenotype Ontology

any structural anomaly of the thick outer layer of the adrenal gland that produces and secretes steroid hormones such as corticosterone, estrone and aldosterone

Members (39):
- a (nonagouti)
- Abcd1 (ATP-binding cassette, sub-family D member 1)
- Anxa1 (annexin A1)
- Apoe (apolipoprotein E)
- Arid5b (AT-rich interaction domain 5B)
- Armc5 (armadillo repeat containing 5)
- B4galt1 (UDP-Gal:betaGlcNAc beta 1,4- galactosyltransferase, polypeptide 1)
- Cpap (centrosome assembly and centriole elongation protein)
- Crh (corticotropin releasing hormone)
- Crhr1 (corticotropin releasing hormone receptor 1)
- Cyp11a1 (cytochrome P450, family 11, subfamily a, polypeptide 1)
- Cyp11b1 (cytochrome P450, family 11, subfamily b, polypeptide 1)
- Cyp11b2 (cytochrome P450, family 11, subfamily b, polypeptide 2)
- Cyp27a1 (cytochrome P450, family 27, subfamily a, polypeptide 1)
- Drd2 (dopamine receptor D2)
- Glrb (glycine receptor, beta subunit)
- Gramd1b (GRAM domain containing 1B)
- Kiss1r (KISS1 receptor)
- Lepr (leptin receptor)
- Lhx3 (LIM homeobox protein 3)
- Ly6e (lymphocyte antigen 6 family member E)
- Mc2r (melanocortin 2 receptor)
- Nkx2-1 (NK2 homeobox 1)
- Nnt (nicotinamide nucleotide transhydrogenase)
- Nr0b1 (nuclear receptor subfamily 0, group B, member 1)
- Nr3c1 (nuclear receptor subfamily 3, group C, member 1)
- Nr5a1 (nuclear receptor subfamily 5, group A, member 1)
- Ntrk2 (neurotrophic tyrosine kinase, receptor, type 2)
- Pbx1 (pre B cell leukemia homeobox 1)
- Pdpk1 (3-phosphoinositide dependent protein kinase 1)
- Pex13 (peroxisomal biogenesis factor 13)
- Pex2 (peroxisomal biogenesis factor 2)
- Pomc (pro-opiomelanocortin-alpha)
- Ret (ret proto-oncogene)
- Scg5 (secretogranin V)
- Slc23a2 (solute carrier family 23 (nucleobase transporters), member 2)
- Soat1 (sterol O-acyltransferase 1)
- Star (steroidogenic acute regulatory protein)
- Tlr2 (toll-like receptor 2)

Exact source: MP:0008288
